Relations of Homo sapiens CDH24 in MSigDB transcription factor motif sets, through Pathway Commons

CDH24 has its expression controlled by ESRRA; GTF3A; SP1; TCF3; ZEB1.